GO term: regulation of signal transduction
Species: Bos taurus
Database: Gene Ontology annotations
Description: Any process that modulates the frequency, rate or extent of signal transduction.
Identifier: GO:0009966
Parent terms: is a regulation of cell communication; is a regulation of signaling; is a regulation of response to stimulus
Regulates: regulates signal transduction
Child terms with annotated genes: regulation of cytokine-mediated signaling pathway (73); signal complex assembly (2); regulation of G protein-coupled receptor signaling pathway (99); regulation of smoothened signaling pathway (47); regulation of Toll signaling pathway (4); regulation of Notch signaling pathway (48); regulation of abscisic acid-activated signaling pathway (1); positive regulation of signal transduction (881); negative regulation of signal transduction (755); regulation of signaling receptor activity (7); regulation of platelet-derived growth factor receptor signaling pathway (12); adaptation of signaling pathway (12); regulation of Wnt signaling pathway (181); regulation of vascular endothelial growth factor receptor signaling pathway (14); regulation of lipopolysaccharide-mediated signaling pathway (12); regulation of fibroblast growth factor receptor signaling pathway (16); regulation of insulin-like growth factor receptor signaling pathway (12); regulation of insulin receptor signaling pathway (32); regulation of antigen receptor-mediated signaling pathway (42); regulation of neurotrophin TRK receptor signaling pathway (4); regulation of Fc receptor mediated stimulatory signaling pathway (4); regulation of growth hormone receptor signaling pathway (3); regulation of pattern recognition receptor signaling pathway (131); regulation of transmembrane receptor protein serine/threonine kinase signaling pathway (124); modulation of excitatory postsynaptic potential (10); modulation of inhibitory postsynaptic potential (1); regulation of glutamate receptor signaling pathway (6); regulation of vascular endothelial growth factor signaling pathway (17); regulation of ERBB signaling pathway (42); regulation of Fas signaling pathway (1); regulation of sphingolipid mediated signaling pathway (1); regulation of hepatocyte growth factor receptor signaling pathway (4); regulation of intracellular signal transduction (1133); regulation of glucose mediated signaling pathway (3); regulation of receptor signaling pathway via STAT (46); regulation of CD40 signaling pathway (2); regulation of integrin-mediated signaling pathway (9); regulation of apoptotic signaling pathway (149); regulation of semaphorin-plexin signaling pathway (1)
Aspect: biological process
Further genes annotated only to more specific terms: 1686
Evidence codes: IBA biological aspect of ancestor; IEA electronic annotation; IMP mutant phenotype

Genes annotated directly (2):
- GRK2 (G protein-coupled receptor kinase 2): involved in, IMP PMID:11259422
- NCLN (nicalin): involved in, IEA; IBA

Genes annotated directly: involved in, IEA (51):
- BMP7 (bone morphogenetic protein 7)
- CD3E (CD3 epsilon subunit of T-cell receptor complex)
- CDC42SE2 (CDC42 small effector 2)
- CNKSR2 (connector enhancer of kinase suppressor of Ras 2)
- CNKSR3 (CNKSR family member 3)
- CSF2 (colony stimulating factor 2)
- ERBB4 (erb-b2 receptor tyrosine kinase 4)
- ERFE (erythroferrone)
- F6S132
- FAF1 (Fas associated factor 1)
- FAIM (Fas apoptotic inhibitory molecule)
- GPC1 (glypican 1)
- GPC2 (glypican 2)
- GPC3 (glypican 3)
- GPC4 (glypican 4)
- GPC5 (glypican 5)
- GPC6 (glypican 6)
- HIC1 (HIC ZBTB transcriptional repressor 1)
- HIF1AN (hypoxia inducible factor 1 subunit alpha inhibitor)
- HTT (huntingtin)
- IGBP1 (immunoglobulin binding protein 1)
- ITGA3 (integrin subunit alpha 3)
- ITGB1BP1 (integrin subunit beta 1 binding protein 1)
- LCMT1 (leucine carboxyl methyltransferase 1)
- LOC132343038
- NKX3-1 (NK3 homeobox 1)
- NLK (nemo like kinase)
- PARK7 (Parkinsonism associated deglycase)
- PHIP (pleckstrin homology domain interacting protein)
- PINK1 (PTEN induced kinase 1)
- PPP1R2 (protein phosphatase 1 regulatory inhibitor subunit 2)
- PPP1R2C (PPP1R2C family member C)
- PTBP3 (polypyrimidine tract binding protein 3)
- PTEN (phosphatase and tensin homolog)
- PTPN1 (protein tyrosine phosphatase non-receptor type 1)
- RGS22 (regulator of G protein signaling 22)
- RPGRIP1L (RPGRIP1 like)
- SALL1 (spalt like transcription factor 1)
- SALL3 (spalt like transcription factor 3)
- SPRED1 (sprouty related EVH1 domain containing 1)
- SPRED2 (sprouty related EVH1 domain containing 2)
- SPRED3 (sprouty related EVH1 domain containing 3)
- SPRY1 (sprouty RTK signaling antagonist 1)
- SPRY2 (sprouty RTK signaling antagonist 2)
- SPRY3 (sprouty RTK signaling antagonist 3)
- SPRY4 (sprouty RTK signaling antagonist 4)
- TAX1BP3 (Tax1 binding protein 3)
- TRAF1 (TNF receptor associated factor 1)
- ULK4 (unc-51 like kinase 4)
- USP34 (ubiquitin specific peptidase 34)
- WWOX (WW domain containing oxidoreductase)

Genes annotated directly: involved in, IBA (29):
- GRK7 (G protein-coupled receptor kinase 7)
- KCNIP3 (potassium voltage-gated channel interacting protein 3)
- STRN (striatin)
- GUCA1B (guanylate cyclase activator 1B)
- GRK1 (G protein-coupled receptor kinase 1)
- HPCAL4 (hippocalcin like 4)
- RCVRN (recoverin)
- HSPBAP1 (HSPB1 associated protein 1)
- CLXN (calaxin)
- KDM8 (lysine demethylase 8)
- IGFBPL1 (insulin like growth factor binding protein like 1)
- NCALD (neurocalcin delta)
- PPP6R2 (protein phosphatase 6 regulatory subunit 2)
- KCNIP4 (potassium voltage-gated channel interacting protein 4)
- VSNL1 (visinin like 1)
- GUCA1A (guanylate cyclase activator 1A)
- HPCAL1 (hippocalcin like 1)
- AFAP1 (actin filament associated protein 1)
- KAZALD1 (Kazal type serine peptidase inhibitor domain 1)
- DBNDD1 (dysbindin domain containing 1)
- TYW5 (tRNA-yW synthesizing protein 5)
- DTNBP1 (dystrobrevin binding protein 1)
- IGFBP7 (insulin like growth factor binding protein 7)
- JMJD7 (jumonji domain containing 7)
- LOC524650 (uncharacterized LOC524650)
- HPCA (hippocalcin)
- GRK5 (G protein-coupled receptor kinase 5)
- DBNDD2 (dysbindin domain containing 2)
- NCS1 (neuronal calcium sensor 1)
